Disease: hereditary sensory and autonomic neuropathy type 8
Species: Xenopus tropicalis
Database: Alliance of Genome Resources disease annotations
Description: A hereditary sensory and autonomic neuropathy characterized by congenital insensitivity to pain and decreased sweating and tear production that has material basis in homozygous mutation in the PRDM12 gene on chromosome 9q34.
Identifier: DOID:0070153
Synonyms: CONGENITAL INSENSITIVITY TO PAIN-HYPOHIDROSIS SYNDROME; hereditary sensory and autonomic neuropathy, type VIII; HSAN8; HSAN VIII; PRDM12-RELATED CONDITION
Parent terms: is a hereditary sensory and autonomic neuropathy; is a autosomal recessive disease; is a Congenital Pain Insensitivity
Evidence codes: IEA electronic annotation

Associated genes (1):
- prdm12 (PR domain containing 12): implicated via orthology, IEA based on PRDM12 (Hsa)
